PCYOX1L (Homo sapiens): relations recorded in curated interaction databases

PCYOX1L interacts with APOA2 (BioGRID) [PMID 33961781]; B3GNT3 (BioGRID) [PMID 33961781]; BAP1 (BioGRID) [PMID 35446349]; C9orf78 (BioGRID) [PMID 35241646]; CANX (IntAct/BioGRID) [PMID 29568061, 35271311]; CCL3 (BioGRID) [PMID 33961781]; CD1B (IntAct/BioGRID) [PMID 26186194, 28514442, 33961781]; CLEC12B (BioGRID) [PMID 33961781]; CLGN (BioGRID) [PMID 33961781]; CLU (IntAct/BioGRID) [PMID 28514442]; DEFB106A (BioGRID) [PMID 33961781]; DEFB106B (BioGRID) [PMID 33961781]; ESR2 (BioGRID) [PMID 29509190]; FBXO2 (BioGRID) [PMID 33961781]; FBXO6 (BioGRID) [PMID 22268729, 32409323, 33961781]; HNRNPL (BioGRID) [PMID 28611215]; IFNA21 (IntAct/BioGRID) [PMID 28514442, 33961781]; ITGA9 (IntAct/BioGRID) [PMID 28514442]; LACRT (IntAct/BioGRID) [PMID 28514442, 33961781]; LRRC59 (BioGRID) [PMID 34079125]; LYZL2 (IntAct/BioGRID) [PMID 28514442, 33961781]; MANEA (BioGRID) [PMID 33961781]; MOV10 (BioGRID) [PMID 22658674]; NMS (BioGRID) [PMID 33961781]; NXF1 (BioGRID) [PMID 22658674].
PCYOX1L interacts with OR6T1 (BioGRID) [PMID 33961781]; PATE1 (BioGRID) [PMID 33961781]; PDIA4 (BioGRID) [PMID 34079125]; PLAUR (BioGRID) [PMID 26186194]; RIGI (BioGRID) [PMID 32513696]; RLN1 (BioGRID) [PMID 33961781]; RLN2 (BioGRID) [PMID 33961781]; SCGB2A1 (BioGRID) [PMID 33961781]; SMAD4 (BioGRID) [PMID 31932471]; SPX (BioGRID) [PMID 33961781]; SUN3 (BioGRID) [PMID 33961781]; TEX101 (IntAct/BioGRID) [PMID 30097533]; TGOLN2 (BioGRID) [PMID 35696571]; TRIM67 (BioGRID) [PMID 36215168].